QSOX1
Homo sapiens, Enrichr library BioPlex 2017

Set type: proteins that physically interact with the named protein or belong to its complex
Resource: http://bioplex.hms.harvard.edu/

Genes (10):
HLA-DPA1, CRP, DEFA5, DDX31, IL1R2, LYPD3, ENSA, PVR, GLT8D2, RP2
